GTEx Breast 20-29 vs 30-39
Homo sapiens, Harmonizome dataset GTEx Tissue-Specific Aging Signatures

aging signature described by "GTEx [Tissue] [Background Age] vs [Sample Age]" (Genotype Tissue Expression)

Set type: tissue sample
Association: gene-tissue sample associations by differential expression of gene across tissue samples
Measurement: gene expression by RNA-seq

Decreased expression (1):
AMN
